Organism: Gallus gallus
Source: Gene Ontology annotations
Aspect: biological process
Evidence codes: IEA electronic annotation

Genes annotated directly (1):
- OPRK1 (opioid receptor kappa 1): involved in, IEA

GO term: adenylate cyclase-inhibiting opioid receptor signaling pathway
An adenylate cyclase-inhibiting G protein-coupled receptor signaling pathway initiated by an opioid binding to its receptor, and ending with the regulation of a downstream cellular process.
Identifier: GO:0031635
Synonyms: opioid receptor, adenylate cyclase inhibiting pathway
Parent terms: is a adenylate cyclase-inhibiting G protein-coupled receptor signaling pathway; is a G protein-coupled opioid receptor signaling pathway
